Organism: Caenorhabditis elegans
Source: Gene Ontology annotations
Aspect: molecular function
Evidence codes: IEA electronic annotation

Genes annotated directly (1):
- fasn-1 (Fatty acid synthase): enables, IEA

GO term: (3R)-hydroxyacyl-[acyl-carrier-protein] dehydratase activity
Catalysis of the reaction: a (3R)-hydroxyacyl-[acyl-carrier-protein] = a (2E)-enoyl-[acyl-carrier-protein] + H2O.
Identifier: GO:0019171
Synonyms: 3-hydroxyacyl-[acyl-carrier protein] dehydratase activity; 3-hydroxyacyl-ACP dehydratase activity
Parent terms: is a hydro-lyase activity
